Organism: Homo sapiens
Source: ChEA3, GTEx co-expression library
Content: the 300 genes whose expression follows the factor's most closely across GTEx samples

Co-expressed genes (300):
NFATC3, RBM15, AGO2, METTL22, PHF20, SMG1P5, GNL3L, PATL1, YY1AP1, ZNF143, MCPH1, PPP3CC, CCNK, SMG1P3, SMCR8, SMAP1, RAF1, ZNF778, USP37, TLK2, MEMO1, ATF7IP, ZNF407, ESCO1, NEU3,
TFIP11, LSM12, PIAS1, KPNA1, SLC15A4, MED13, TNPO3, GMEB1, LIX1L-AS1, ZNF264, PYROXD1, NGLY1, SPRTN, WAPL, RBM41, PTCD1, PSME4, IGF2R, KBTBD4, TYW2, SMG1P1, NUP88, ASXL2, MYNN, ENTPD1-AS1,
NUP153, SCAF11, ELL, SSH2, VTI1A, EIF3C, FNIP1, KLHL11, PRKAR2A, SGF29, RNF111, CEP63, ZNF383, USP38, DYM, NEDD1, DEDD, FBXO11, NRDE2, ALKBH1, ZNF526, ZNF79, KANSL2, PRPF18, TPP2,
PLEKHM3, LONRF3, CYREN, CEP350, TMEM202-AS1, CDKAL1, POLR2D, SMNDC1, GAPVD1, CRNKL1, OSER1, SLC7A6OS, TOX4, SETDB1, BUD13, PLAA, USF3, BLTP3A, ZBTB2, MAVS, MCM3AP, WHAMM, HEXIM2, EXOC8, SRRD,
ASH1L-AS1, DDX59, USP32, C18orf21, CEBPZ, RNF169, ZNF805, USP39, RNF123, UBE4A, FAM53C, ATF1, FLII, SH2B2, RPAP3, KATNA1, STAG1, ZNF592, NRDC, HSPA14, USP25, KLHL27, GTPBP8, MCM8, AIMP2,
KPNA6, PPM1A, BRF2, RSBN1, KLHL8, DDX6, SLC12A6, LACTB, TRIM52-AS1, TTF1, FIP1L1, PRDM10, TTI2, AP4E1, KLHL36, ZC3H10, TBK1, CDK11B, OSBPL11, HAPSTR1, RBM27, PHTF2, ZNF81, DDX19B, TADA2B,
ARIH1, GYG1, RIC1, OXSR1, GPANK1, CHAF1B, ABRAXAS1, TTN-AS1, RNASEH1, UIMC1, CBLL1, FBXL20, TMLHE, CLTCL1, TTI1, DNASE1L1, ZBTB43, COPS3, ADSL, POLR3C, TMEM11, ZNF586, DHX36, FASTKD5, THRAP3,
TSTD2, DIAPH1, LENG1, THAP6, YBX3, CCDC126, NAF1, SH2D1B, PSMC1, PSPC1, TRAF6, TFDP2, CUL4A, CNOT4, THTPA, USP9X, ZNF628, INTS12, FAM222B, SPPL2A, NOP9, ABCF1, UFD1, KPNA3, CHERP,
COX6A1, CLTA, DUSP13B, PPM1D, ZRANB3, TRMT6, FHL3, COX10, BRPF1, OTUD4, TANGO6, ZSCAN21, TBCCD1, UBE2D1, TAF3, DDX46, GPN3, KCMF1, SNW1, CLIP1, TBP, WASHC2C, ZNF438, GLE1, SMG1,
ZBTB44, LINC02035, PSMD6-AS2, GET4, CCNT1, IBA57, DNTTIP1, KIF27, WDR70, PPP1R2, PDCD2L, ZC3H18, INE1, XRN1, ADAT1, NEDD4, FXR1, PCNT, ATG9A, GID4, NPAT, EPS15L1, PRKCQ, TMF1, NUP58,
TTC33, PANK4, TIMM23B, ZNF573, NME6, DCAF6, TAF5, POLR3D, SLC25A51, RINT1, CENPL, STX17, BRD4, NHEJ1, VCPIP1, KIAA0586, C2orf68, ZMYM5, ZNF433-AS1, SH3GLB1, TSR1, ADRM1, YTHDF3, ABCB7, WDCP,
ZRANB1, RC3H1, ABRAXAS2, RPP38, SP2, TRMT1L, ARID3B, AFG2A, UBR2, DYNLL1, ZNF654, STK40, RELT, KPNA4, CARM1, HCFC2, FAF1, DHX16, SLC16A3, SLC60A2, HIF1AN, UBIAD1, HSF2, USP34, CDK5RAP2

Transcription factor: NR2C2 (nuclear receptor subfamily 2 group C member 2)
